PMC2892459__F5
Homo sapiens, Harmonizome dataset PFOCR Pathway Figure Associations 2024

Overlay of IfnB timecourse analysis onto the macrophage pathway using BioLayout Express3D (Pathway Figure Optical Character Recognition, )

Study: PMC2892459
Link: https://pfocr.wikipathways.org/figures/PMC2892459__F5.html
Set type: pathway
Association: protein-pathway associations extracted from figures in published literature
Measurement: association by literature curation

Genes (34):
BCL2, BID, CASP2, CASP7, CD40, CFLAR, CXCL10, CXCL9, CYBB, DAXX, EIF2AK2, FAS, GBP1, IFIT2, IFNGR1, IL15, IRF1, IRF2, IRF5, IRF7, JAK2, MYD88, PSMB9, SOCS1, SOCS3,
STAT1, STAT2, TAP1, TIFA, TLR3, TLR7, TNF, TNFRSF1A, TNFSF10
